# cell growth mode switching, monopolar to bipolar

Organism: Nakaseomyces glabratus CBS 138
Source: Gene Ontology annotations
Aspect: biological process
Evidence codes: IEA electronic annotation

The process in which a cell switches from monopolar cell growth to bipolar cell growth.

Genes annotated directly (2):
- CAGL0M11396g: acts upstream of or within, IEA
- ROM2 (Rho family guanine nucleotide exchange factor ROM2): acts upstream of or within, IEA

Identifier: GO:0051523
Parent terms: is a establishment of bipolar cell polarity; is a regulation of direction of cell growth
